Anti-ribosome Po antibody positivity
Homo sapiens, Human Phenotype Ontology gene annotations

The presence of autoantibodies (immunoglobulins) in the blood circulation that react against ribosome Po.

Identifier: HP:0034076
Parent terms: is a Autoimmune antibody positivity

Genes with this phenotype in their diseases (30):
- BANK1 (B cell scaffold protein with ankyrin repeats 1): Systemic lupus erythematosus (ORPHA:536, frequent)
- BLK (BLK proto-oncogene, Src family tyrosine kinase): Systemic lupus erythematosus (ORPHA:536, frequent)
- C4A (complement C4A (Chido/Rodgers blood group)): Systemic lupus erythematosus (ORPHA:536, frequent)
- C4B (complement C4B (Chido/Rodgers blood group)): Systemic lupus erythematosus (ORPHA:536, frequent)
- CR2 (complement C3d receptor 2): Systemic lupus erythematosus (ORPHA:536, frequent)
- CTLA4 (cytotoxic T-lymphocyte associated protein 4): Systemic lupus erythematosus (ORPHA:536, frequent)
- DNASE1 (deoxyribonuclease 1): Systemic lupus erythematosus (ORPHA:536, frequent)
- ETS1 (ETS proto-oncogene 1, transcription factor): Systemic lupus erythematosus (ORPHA:536, frequent)
- FCGR2B (Fc gamma receptor IIb): Systemic lupus erythematosus (ORPHA:536, frequent)
- FCGR3B (Fc gamma receptor IIIb): Systemic lupus erythematosus (ORPHA:536, frequent)
- HLA-DRB1 (major histocompatibility complex, class II, DR beta 1): Systemic lupus erythematosus (ORPHA:536, frequent)
- IGHG1 (immunoglobulin heavy constant gamma 1 (G1m marker)): Systemic lupus erythematosus (ORPHA:536, frequent)
- IL10 (interleukin 10): Systemic lupus erythematosus (ORPHA:536, frequent)
- IRAK1 (interleukin 1 receptor associated kinase 1): Systemic lupus erythematosus (ORPHA:536, frequent)
- IRF5 (interferon regulatory factor 5): Systemic lupus erythematosus (ORPHA:536, frequent)
- ITGAM (integrin subunit alpha M): Systemic lupus erythematosus (ORPHA:536, frequent)
- JAZF1 (JAZF zinc finger 1): Systemic lupus erythematosus (ORPHA:536, frequent)
- KIAA0319L (KIAA0319 like): Systemic lupus erythematosus (ORPHA:536, frequent)
- MECP2 (methyl-CpG binding protein 2): Systemic lupus erythematosus (ORPHA:536, frequent)
- PDCD1 (programmed cell death 1): Systemic lupus erythematosus (ORPHA:536, frequent)
- PTPN22 (protein tyrosine phosphatase non-receptor type 22): Systemic lupus erythematosus (ORPHA:536, frequent)
- PXK (PX domain containing serine/threonine kinase like): Systemic lupus erythematosus (ORPHA:536, frequent)
- SPP1 (secreted phosphoprotein 1): Systemic lupus erythematosus (ORPHA:536, frequent)
- STAT4 (signal transducer and activator of transcription 4): Systemic lupus erythematosus (ORPHA:536, frequent)
- TLR7 (toll like receptor 7): Systemic lupus erythematosus (ORPHA:536, frequent)
- TNFAIP3 (TNF alpha induced protein 3): Systemic lupus erythematosus (ORPHA:536, frequent)
- TNFSF4 (TNF superfamily member 4): Systemic lupus erythematosus (ORPHA:536, frequent)
- TNIP1 (TNFAIP3 interacting protein 1): Systemic lupus erythematosus (ORPHA:536, frequent)
- TREX1 (three prime repair exonuclease 1): Systemic lupus erythematosus (ORPHA:536, frequent)
- UBE2L3 (ubiquitin conjugating enzyme E2 L3): Systemic lupus erythematosus (ORPHA:536, frequent)
